# abnormal tibialis anterior morphology

Organism: Mus musculus
Source: Mouse Genome Informatics, Mammalian Phenotype annotations of single-gene genotypes

any structural anomaly of the muscle of the shin that is responsible for dorsiflexion and inversion of the foot

Genes whose perturbation gives this phenotype (13):
- Ano5 (anoctamin 5): Ano5<tm1Lrk>/Ano5<tm1Lrk> PMID:26911675
- Capn3 (calpain 3): Capn3<Gt(OST141731)Lex>/Capn3<Gt(OST141731)Lex> PMID:15138196
- Chchd10 (coiled-coil-helix-coiled-coil-helix domain containing 10): Chchd10<em3Dpn>/Chchd10<em3Dpn> PMID:35700042
- Fkrp (fukutin related protein): Fkrp<tm1Scbr>/Fkrp<tm1Scbr> PMID:19155270
- Flnc (filamin C, gamma): Flnc<tm1Lmk>/Flnc<tm1Lmk> PMID:16914736
- Gars1 (glycyl-tRNA synthetase 1): Gars1<C201R>/Gars1<+> PMID:19470612
- Lmna (lamin A): Lmna<tm1Gbon>/Lmna<tm1Gbon> PMID:15548545
- Mapt (microtubule-associated protein tau): Mapt<tm3.1(FUS)Neas>/Mapt<+> PMID:26842965
- Rnd3 (Rho family GTPase 3): Rnd3<Gt(OST364657)Lex>/Rnd3<Gt(OST364657)Lex> PMID:21552537
- Rps6kb1 (ribosomal protein S6 kinase B1): Rps6kb1<tm1Nte>/Rps6kb1<tm1Nte> PMID:19794149
- Sgcg (sarcoglycan, gamma (dystrophin-associated glycoprotein)): Sgcg<tm1Oza>/Sgcg<tm1Oza> PMID:12609501
- Tars3 (threonyl-tRNA synthetase 3): Tars3<em1Smoc>/Tars3<em1Smoc> PMID:37059185
- Ttn (titin): Ttn<tm1.1Isrd>/Ttn<+> PMID:20855473; Ttn<tm1.1Isrd>/Ttn<tm1.1Isrd> PMID:20855473

Further genes annotated to more specific terms (11):
Lncpint, H6pd, Mmp9, Syisl, Sgcb, Apobec2, Tmem182, Selenon, Igfbp3, Mtm1, Zfp106

Identifier: MP:0003083
Synonyms: abnormal TA morphology
Parent terms: is a abnormal limb muscle morphology
Child terms with annotated genes: abnormal tibialis anterior weight (12)
